microRNA set: CUX2
Species: Homo sapiens
Database: miEAA, miRTarBase mature

microRNAs (4):
hsa-miR-124-3p, hsa-miR-4455, hsa-miR-451a, hsa-miR-552-5p
